Organism: Homo sapiens
Source: Enrichr library BioPlex 2017
Set type: proteins that physically interact with the named protein or belong to its complex
Resource: http://bioplex.hms.harvard.edu/

Genes (13):
BSG, SLC30A4, USE1, F2RL1, HTR2C, SEC22B, SLC15A1, SCFD2, P2RY12, PACC1, RINT1, APLNR, P2RY8

Set: C19orf25
